Curated Gene Ontology annotations of one organism
Evidence codes: EXP inferred from experiment

extracellular region (cellular component, GO:0005576)
- P0DQW9 (Cytolysin Oshem 2): located in, EXP PMID:24666608
- P0DQW8 (Cytolysin Oshem 1): located in, EXP PMID:24666608

Organism: Olindias sambaquiensis
